Organism: Homo sapiens
Source: MSigDB 2026.2.Hs, GO biological process

Members (5):
- CHFR (checkpoint with forkhead and ring finger domains)
- ZWINT (ZW10 interacting kinetochore protein)
- MAPK15 (mitogen-activated protein kinase 15)
- TTK (TTK protein kinase)
- MOS (MOS proto-oncogene, serine/threonine kinase)

Set: GOBP_REGULATION_OF_MEIOTIC_CHROMOSOME_SEPARATION
regulation of meiotic chromosome separation
Exact source: GO:1905132
